# Epilepsy

Organism: Homo sapiens
Source: Enrichr library GeDiPNet 2023
Set type: genes associated with a disease
Resource: http://gedipnet.bicnirrh.res.in/

Genes (244):
KDM5C, GRIN2B, AKT1, STRADA, SPARCL1, IQCM, MICAL1, AGMO, WDR37, SPTAN1, CYP2D6, NPY, ILK, UBE4A, AMPD2, CNTNAP2, IER3IP1, VEGFA, ST20-MTHFS, SCARB2, PURA, VDAC2, CACNA1H, UBE3A, CHRNA2,
CHD2, LOC102724428, SNAP25, GRIN2A, SLC5A6, EARS2, SLC12A2, ZDHHC24, CPA6, EPM2A, GRM2, SETD1A, POLG, DNM1, GRM4, LINC02109, ARFGEF2, P2RX7, EIF2A, CHRNB2, ZDHHC9, CSTB, SYNGAP1, RBFOX3, SLC2A1,
GABRB2, SLC1A3, ASAH1, ATP1A2, EEF1A2, LGI1, NEXMIF, FGF2, NPY2R, KCNK9, CERT1, MAST4, TGFB1, ATP1A3, CHRM2, NPR2, L2HGDH, SNIP1, ASXL3, PEX5, GRM5, MATN4, DDHD2, PCDH7, FOS,
PCDH12, SCN1A, SNAP25-AS1, KDR, CRAMP1, NPRL3, MECP2, KLHL29, ACTG1, RELN, MTHFS, ADCY9, SLC35A2, SLC1A1, JRK, CAMSAP2, TSC2, TSC1, SPAG1, CLPB, GABRA1, SRPX2, GLDC, EPHB1, CLCN2,
PLPBP, GPX1, GLUD1, LINC00558, SCN1A-AS1, MTR, ALB, OPRM1, BCO2, MMP8, ALDH7A1, PTPN23, SCN3A, SEC24D, MT-CO3, PTPRK, STX1B, FOXG1, SYT2, CHRNA7, GABRB3, TSHR, PACS1, PCDH19, HBEGF,
BBS1, LINC03041, KCNT2, PRRT2, GRM3, ANKRD11, DMBX1, LMAN2L, ALG13, SLC12A5, CHRNA4, NES, CEP128, C12orf57, SELENOW, EIF2S3, CACNA1A, VDAC1, GNAO1, CNR1, SPAG8, SCN2A, TANC2, SLC33A1, MEF2C,
KCNT1, GFAP, STXBP1, PHGDH, STAMBP, TRPV1, HDAC9, NID1, SLC13A5, PCDHB4, PIGH, SCN8A, KCND2, OPRD1, WDR45, SLC6A1, COTL1, SMC1A, CASR, P2RX4, PRICKLE2, TEK, RARS2, CACNA2D2, NPRL2,
FLNA, FOSB, CHRM1, OLFML3, HNRNPU, SMS, BDNF, FOLR1, DYRK1A, TUBA3E, SCN9A, EFHC1, BCHE, DDX3X, HCN1, SZT2, OTUD6B, CDKL5, KCNC4, SLC4A10, P2RX2, PLCB1, ATXN10, ADRA2A, NGLY1,
KCNH5, POMC, NTF3, SCN1B, VDR, TBCK, CHRM3, KCNAB2, CDK5RAP3, INO80, DIAPH1, AUTS2, BDKRB1, RAB39B, NGF, GAL, ASTN1, ARID1B, KCNH1, RBFOX1, GABRA2, KCNQ3, SLIT2, GABRD, GRM1,
PTPRD, FGFR3, SLC1A2, CACNB4, OXT, TXNRD1, ERN1, TBC1D24, KMT2E, GLI3, DEPDC5, GABRG2, PIGQ, BDKRB2, GRIN1, TSEN15, ABCB1, IQSEC2, KCNQ2
